Compound: PD092885
Species: Homo sapiens
Database: Probes & Drugs

Targets (4):
- DRD2 (dopamine receptor D2): biochemical pActivity 6.97
- HTR1A (5-hydroxytryptamine receptor 1A): cellular pActivity 6.88
- HTR2A (5-hydroxytryptamine receptor 2A): biochemical pActivity 5.8
- HTR7 (5-hydroxytryptamine receptor 7): biochemical pActivity 7.6; cellular pActivity 7.59
